Compound: GW854278
Species: Homo sapiens
Database: Probes & Drugs

Targets (6):
- STK10 (serine/threonine kinase 10): inhibitor; biochemical pActivity 5.84
- FLT4 (fms related receptor tyrosine kinase 4): inhibitor; biochemical pActivity 5.73
- SLK (STE20 like kinase): inhibitor; biochemical pActivity 5.68
- GRK2 (G protein-coupled receptor kinase 2): inhibitor; biochemical pActivity 5.66
- PLK1 (polo like kinase 1): inhibitor; biochemical pActivity 6.87
- MAP4K5 (mitogen-activated protein kinase kinase kinase kinase 5): inhibitor; biochemical pActivity 5.8
